Burkholderia sp.: curated Gene Ontology annotations
Source: UniProt-GOA
Evidence codes: EXP inferred from experiment; IDA direct assay; ISS sequence or structural similarity

halogenated hydrocarbon catabolic process (biological process, GO:0042206)
- caa43 (2-haloacrylate reductase): involved in, IDA PMID:15781461

negative regulation of phosphate metabolic process (biological process, GO:0045936)
- phoU (Phosphate-specific transport system accessory protein PhoU homolog): involved in, ISS

negative regulation of phosphate transmembrane transport (biological process, GO:2000186)
- phoU: involved in, ISS

cytoplasm (cellular component, GO:0005737)
- phoU: located in, ISS

2-chloroacrylate reductase activity (molecular function, GO:0102523)
- caa43: enables, EXP PMID:15781461

2-hydroxy-1,4-benzoquinone reductase (NADH) activity (molecular function, GO:0050625)
- D3KVM6 (2-hydroxy-1,4-benzoquinone reductase): enables, EXP PMID:20480210

haloacetate dehalogenase activity (molecular function, GO:0018785)
- fac-dex (Fluoroacetate dehalogenase): enables, EXP PMID:19218394

oxidoreductase activity, acting on the CH-CH group of donors, NAD or NADP as acceptor (molecular function, GO:0016628)
- caa43: enables, IDA PMID:15781461

protein homodimerization activity (molecular function, GO:0042803)
- phoU: enables, ISS

superoxide dismutase activity (molecular function, GO:0004784)
- D3KVM5 (Superoxide dismutase [Fe]): enables, EXP PMID:20480210
